Rotator cuff syndrome
Homo sapiens, Enrichr library DisGeNET

Set type: genes associated with a disease
Resource: https://www.disgenet.org

Genes (10):
- ACTB (actin beta)
- HPRT1 (hypoxanthine phosphoribosyltransferase 1)
- MMP3 (matrix metallopeptidase 3)
- IL6 (interleukin 6)
- SASH1 (SAM and SH3 domain containing 1)
- TBP (TATA-box binding protein)
- VEGFA (vascular endothelial growth factor A)
- MMP1 (matrix metallopeptidase 1)
- SAP30BP (SAP30 binding protein)
- TNC (tenascin C)
